Gene-disease associations from all sources, text mining included, DisGeNET
Organism: Homo sapiens

Spinal Degenerative Disorder: LEP, TNF, VDR, SOCS3
Spinal Muscular Atrophy, Childhood, Proximal, Autosomal Dominant: DYNC1H1, BICD2
Spinal Muscular Atrophy, Distal, Autosomal Recessive, 4: PLEKHG5
Spinal Muscular Atrophy, Distal, X-Linked 3: ATP7A, PGK1
Spinal Muscular Atrophy, Facioscapulohumeral Type: PLEKHG5
Spinal Muscular Atrophy, Proximal, Adult, Autosomal Dominant: VAPB
Spinal Osteophytosis: TGFB1
Spinal arteriovenous malformation: ACVRL1, ENG
Spinal cord degeneration: ZBTB11
Spinal cord hemangioblastoma: SMUG1
Spinal cord myoclonus: DRD2, TOR1A, SGCE, KCTD17
Spinal cord paralysis: MIR155
Spinal cord posterior columns myelin loss: PRPS1, ATXN2
Spinal cord stroke: CASP3, EPHA4, MMP12
Spinal hemangioblastoma: CCND1, VHL
Spinal instability: ALB
Spinal muscular atrophy 4: SMN1
Spinal muscular atrophy with respiratory distress type 2: LAS1L
Spinal muscular atrophy, Jerash type: SIGMAR1, HSPB1, HSPB3, HSPB8, FBXO38
Spinal neurofibromas: NF1
Spinal stenosis with reduced interpedicular distance: FGFR3
Spinalarachnoid cyst: FOXC2
Spindle Cell Melanoma: BRAF, KIT, SOX10, XPA
Spindle Cell Type Gastrointestinal Stromal Tumor: KIT
Spindle Cell/Sclerosing Rhabdomyosarcoma: FUS
Spindle cell liposarcoma: CD34, CDK4, MDM2, TRIO
Spindle cell nevus of Reed: ETV6, MYO5A, NTRK3
Spine stiffness: SLC29A1
Spinocerebellar Ataxia 12: PPP2R2B, PTPA, APOC3, ATN1, TTR
Spinocerebellar ataxia 13: KCNC3
Spinocerebellar ataxia 19: KCND3, CACNA1A
Spinocerebellar ataxia 25: SCA25
Spinocerebellar ataxia 30: SCA30
Spinocerebellar ataxia 36: NOP56, SUPT4H1, ATXN10, C9orf72
Spinocerebellar ataxia type 15/16: ITPR1
Spinocerebellar ataxia type 38: ELOVL5
Spinocerebellar ataxia type 40: CCDC88C
Spinocerebellar ataxia with axonal neuropathy type 1: TDP1, CANT1
Spinocerebellar tract disease in lower limbs: MAN2B1
Spirochaetales Infections: IFNG
